C4A (Homo sapiens): relations recorded in curated interaction databases

C4A interacts with ALB (IntAct/BioGRID) [PMID 15174051]; APC (IntAct/BioGRID) [PMID 20936779]; APOA2 (HPRD) [PMID 7518568]; APP (IntAct/BioGRID) [PMID 25959826]; ASXL1 (BioGRID) [PMID 36180891]; ASXL3 (BioGRID) [PMID 36180891]; ATP2B2 (IntAct/BioGRID) [PMID 28514442, 33961781]; BRF1 (BioGRID) [PMID 30413534]; C1QBP (IntAct) [PMID 28565870]; C2 (BioGRID/HPRD) [PMID 10946278, 11341920]; C3 (HPRD) [PMID 17051150]; C3AR1 (HPRD) [PMID 9725198]; C4B (IntAct) [PMID 22071314, 34290717]; C4BPA (HPRD) [PMID 10383431]; C4B_2 (IntAct) [PMID 22071314, 34290717]; C5 (HPRD) [PMID 17051150]; C5AR2 (HPRD) [PMID 11773063]; CCL5 (IntAct/BioGRID) [PMID 28514442, 33961781]; CCP110 (IntAct) [PMID 35709258]; CD226 (BioGRID) [PMID 33961781]; CD46 (HPRD) [PMID 1717583]; CEP135 (IntAct) [PMID 35709258]; CFB (HPRD) [PMID 11341920]; CFHR4 (IntAct) [PMID 20042240]; CR1 (HPRD) [PMID 8422437, 10528211].
C4A interacts with CST3 (BioGRID/HPRD) [PMID 2304899]; DDRGK1 (BioGRID) [PMID 32807901]; DOT1L (BioGRID) [PMID 35850772]; ECSIT (BioGRID) [PMID 33961781]; EEF1A1 (HPRD) [PMID 10851272]; EP300 (BioGRID) [PMID 30110629]; ESR1 (IntAct) [PMID 26153859]; FAM171B (IntAct/BioGRID) [PMID 28514442, 33961781]; FANCD2 (BioGRID) [PMID 31180492]; FN1 (BioGRID) [PMID 23750785]; FOXC1 (BioGRID) [PMID 34551306]; FOXO1 (BioGRID) [PMID 36964488]; GATA3 (IntAct) [PMID 26153859]; GDPD1 (IntAct/BioGRID) [PMID 26186194, 28514442, 33961781]; GOT1 (BioGRID) [PMID 33961781]; GRHL2 (IntAct) [PMID 26153859]; HCN1 (BioGRID) [PMID 33961781]; HNF4A (BIND) [PMID 14988562]; HOXA4 (BioGRID) [PMID 33961781]; HOXB6 (BioGRID) [PMID 33961781]; HOXC5 (BioGRID) [PMID 33961781]; HSP90AA1 (BioGRID) [PMID 31273033]; IFNGR2 (BioGRID) [PMID 33961781]; IGF2BP3 (BioGRID) [PMID 35031058]; IL5RA (BioGRID) [PMID 33961781].
C4A interacts with KIF22 (BioGRID) [PMID 26496610]; LAMP1 (IntAct/BioGRID) [PMID 28514442, 33961781]; LGALS8 (IntAct/BioGRID) [PMID 26186194, 28514442, 33961781]; MASP1 (IntAct/HPRD) [PMID 10946292, 23785123]; MASP2 (IntAct/BioGRID) [PMID 22071314, 23785123, 34290717, 888800000002]; MATN2 (BioGRID) [PMID 33961781]; MCM2 (BioGRID) [PMID 25963833]; MEN1 (BioGRID) [PMID 35850772]; METTL14 (IntAct/BioGRID) [PMID 29507755]; METTL3 (IntAct/BioGRID) [PMID 29507755]; MSMB (BioGRID) [PMID 33961781]; MYC (IntAct/BioGRID) [PMID 21150319, 35013218]; NHLRC2 (BioGRID) [PMID 31594818]; NRIP1 (IntAct) [PMID 26153859]; NRSN1 (BioGRID) [PMID 33961781]; OCLN (IntAct/BioGRID) [PMID 28514442, 33961781]; P2RX6 (BioGRID) [PMID 33961781]; PGR (IntAct) [PMID 26153859]; PIGT (BioGRID) [PMID 33961781]; PILRA (IntAct) [PMID 30388101]; PINK1 (BioGRID) [PMID 31300519, 33961781]; PVR (IntAct/BioGRID) [PMID 28514442, 33961781]; RAF1 (BioGRID) [PMID 36244648]; RYBP (IntAct/BioGRID) [PMID 34316702]; SARAF (BioGRID) [PMID 33961781].
C4A interacts with SCGB1D1 (BioGRID) [PMID 33961781]; SCN2B (IntAct/BioGRID) [PMID 26186194, 28514442, 33961781]; SLC15A1 (IntAct/BioGRID) [PMID 28514442, 33961781]; SNX27 (IntAct/BioGRID) [PMID 28514442, 33961781]; SOX2 (BioGRID) [PMID 34732716]; SSUH2 (BioGRID) [PMID 33961781]; ST6GALNAC6 (BioGRID) [PMID 33961781]; STX17 (BioGRID) [PMID 33961781]; TAF9 (IntAct) [PMID 20195357]; TEX101 (IntAct) [PMID 30097533]; TGOLN2 (BioGRID) [PMID 35696571]; TLE3 (IntAct) [PMID 26153859]; TMEM89 (IntAct/BioGRID) [PMID 26186194, 28514442, 33961781]; TP53 (BioGRID) [PMID 32807901]; TRIM31 (BioGRID) [PMID 34650049]; TRPS1 (IntAct) [PMID 26153859]; UFL1 (BioGRID) [PMID 32807901]; USP15 (BioGRID) [PMID 29299163]; VIRMA (BioGRID) [PMID 29507755]; VSIG1 (IntAct/BioGRID) [PMID 28514442, 33961781]; WTAP (IntAct/BioGRID) [PMID 29507755]; ZRANB1 (BioGRID) [PMID 35944360].